Organism: Homo sapiens
Source: Enrichr library PheWeb 2019
Set type: genes mapped to variants associated with a trait
Resource: http://pheweb.sph.umich.edu/

Genes (28):
- APOC4 (apolipoprotein C4)
- APOC4-APOC2 (APOC4-APOC2 readthrough (NMD candidate))
- BUB3 (BUB3 mitotic checkpoint protein)
- CALHM5 (calcium homeostasis modulator family member 5)
- CFAP61 (cilia and flagella associated protein 61)
- CLDN18 (claudin 18)
- CNKSR2 (connector enhancer of kinase suppressor of Ras 2)
- CPLX2 (complexin 2)
- DPP10 (dipeptidyl peptidase like 10)
- DYNC2H1 (dynein cytoplasmic 2 heavy chain 1)
- FRMD3 (FERM domain containing 3)
- HDGFL1 (HDGF like 1)
- IRX2 (iroquois homeobox 2)
- KPNA5 (karyopherin subunit alpha 5)
- LINC02912 (long independently transcribed non-coding RNA 2912)
- MTX2 (metaxin 2)
- NODAL (nodal growth differentiation factor)
- PABPC4L (poly(A) binding protein cytoplasmic 4 like)
- PAX3 (paired box 3)
- PDGFA (platelet derived growth factor subunit A)
- PPARGC1A (PPARG coactivator 1 alpha)
- PRKAR1B (protein kinase cAMP-dependent type I regulatory subunit beta)
- PRKN (parkin RBR E3 ubiquitin protein ligase)
- RAB6C (RAB6C, member RAS oncogene family)
- SPRY2 (sprouty RTK signaling antagonist 2)
- SYT16 (synaptotagmin 16)
- TRAPPC3L (trafficking protein particle complex subunit 3L)
- VWA8 (von Willebrand factor A domain containing 8)

Set: Osteoarthrosis, localized, primary
